# Dysmorphic facies

Organism: Homo sapiens
Source: Enrichr library DisGeNET
Set type: genes associated with a disease
Resource: https://www.disgenet.org

Genes (86):
- ADSL (adenylosuccinate lyase)
- AHCY (adenosylhomocysteinase)
- ALDH18A1 (aldehyde dehydrogenase 18 family member A1)
- ALDH6A1 (aldehyde dehydrogenase 6 family member A1)
- ARL14EP (ARF like GTPase 14 effector protein)
- ASPH (aspartate beta-hydroxylase)
- AUTS2 (activator of transcription and developmental regulator AUTS2)
- B3GALT6 (beta-1,3-galactosyltransferase 6)
- B4GALT7 (beta-1,4-galactosyltransferase 7)
- BCAP31 (B cell receptor associated protein 31)
- C2CD3 (C2 domain containing 3 centriole elongation regulator)
- CACNA1G (calcium voltage-gated channel subunit alpha1 G)
- CHD7 (chromodomain helicase DNA binding protein 7)
- CHRNA1 (cholinergic receptor nicotinic alpha 1 subunit)
- CHRNA7 (cholinergic receptor nicotinic alpha 7 subunit)
- CHRND (cholinergic receptor nicotinic delta subunit)
- CHRNG (cholinergic receptor nicotinic gamma subunit)
- COX7B (cytochrome c oxidase subunit 7B)
- CTDP1 (CTD phosphatase 1)
- CUL4B (cullin 4B)
- DIS3L2 (DIS3 like 3'-5' exoribonuclease 2)
- DPYS (dihydropyrimidinase)
- EHMT1 (euchromatic histone lysine methyltransferase 1)
- ERF (ETS2 repressor factor)
- ERMARD (ER membrane associated RNA degradation)
- ETFA (electron transfer flavoprotein subunit alpha)
- ETFB (electron transfer flavoprotein subunit beta)
- ETFDH (electron transfer flavoprotein dehydrogenase)
- FAM20C (FAM20C golgi associated secretory pathway kinase)
- FGFR2 (fibroblast growth factor receptor 2)
- FLNA (filamin A)
- FRA16E (fragile site, distamycin A type, rare, fra(16)(p12.1))
- GCDH (glutaryl-CoA dehydrogenase)
- GHR (growth hormone receptor)
- HCCS (holocytochrome c synthase)
- HDAC8 (histone deacetylase 8)
- HECW2 (HECT, C2 and WW domain containing E3 ubiquitin protein ligase 2)
- HIBCH (3-hydroxyisobutyryl-CoA hydrolase)
- HIVEP2 (HIVEP zinc finger 2)
- HPSE2 (heparanase 2 (inactive))
- HSD17B4 (hydroxysteroid 17-beta dehydrogenase 4)
- IGF1 (insulin like growth factor 1)
- IGF1R (insulin like growth factor 1 receptor)
- INSR (insulin receptor)
- ITCH (itchy E3 ubiquitin protein ligase)
- KCNK9 (potassium two pore domain channel subfamily K member 9)
- KIF4A (kinesin family member 4A)
- KIF7 (kinesin family member 7)
- KLF13 (KLF transcription factor 13)
- L1CAM (L1 cell adhesion molecule)
- LAS1L (LAS1 like ribosome biogenesis factor)
- MANBA (mannosidase beta)
- MED12 (mediator complex subunit 12)
- MGAT2 (alpha-1,6-mannosyl-glycoprotein 2-beta-N-acetylglucosaminyltransferase)
- MRPS16 (mitochondrial ribosomal protein S16)
- MTFMT (mitochondrial methionyl-tRNA formyltransferase)
- MYH9 (myosin heavy chain 9)
- NAGLU (N-acetyl-alpha-glucosaminidase)
- NDUFB11 (NADH:ubiquinone oxidoreductase subunit B11)
- NIPBL (NIPBL cohesin loading factor)
- PDE6D (phosphodiesterase 6D)
- PEPD (peptidase D)
- PEX12 (peroxisomal biogenesis factor 12)
- PEX5 (peroxisomal biogenesis factor 5)
- PITX2 (paired like homeodomain 2)
- POLE (DNA polymerase epsilon, catalytic subunit)
- PRMT7 (protein arginine methyltransferase 7)
- PTPN11 (protein tyrosine phosphatase non-receptor type 11)
- RAF1 (Raf-1 proto-oncogene, serine/threonine kinase)
- RNF135 (ring finger protein 135)
- RNF168 (ring finger protein 168)
- RPL10 (ribosomal protein L10)
- RPS17 (ribosomal protein S17)
- RSPRY1 (ring finger and SPRY domain containing 1)
- SMG9 (SMG9 nonsense mediated mRNA decay factor)
- SNIP1 (Smad nuclear interacting protein 1)
- SOX11 (SRY-box transcription factor 11)
- SSR4 (signal sequence receptor subunit 4)
- TAF6 (TATA-box binding protein associated factor 6)
- TALDO1 (transaldolase 1)
- TBX15 (T-box transcription factor 15)
- THOC6 (THO complex subunit 6)
- WWOX (WW domain containing oxidoreductase)
- ZDHHC15 (zDHHC palmitoyltransferase 15)
- ZIC2 (Zic family zinc finger 2)
- ZMYND11 (zinc finger MYND-type containing 11)
